Organism: Homo sapiens
Source: Rat Genome Database disease ontology annotations
Evidence codes: EXP inferred from experiment

Genes annotated directly (1):
- ERBB2 (erb-b2 receptor tyrosine kinase 2): EXP from CTD PMID:29044505

Disease: Circulating Neoplastic Cells
Exfoliate neoplastic cells circulating in the blood and associated with metastasizing tumors.
Identifier: DOID:9007568
Synonyms: Circulating Neoplastic Cell; Circulating Tumor Cell; circulating tumor cells; Embolic Tumor Cell; Embolic Tumor Cells; Neoplasm Circulating Cell
Parent terms: is a Neoplasm Metastasis
